# adenylate cyclase activity

Organism: Dictyostelium discoideum
Source: Gene Ontology annotations
Aspect: molecular function
Evidence codes: IBA biological aspect of ancestor; IDA direct assay; IEA electronic annotation; IMP mutant phenotype

Catalysis of the reaction: ATP = 3',5'-cyclic AMP + diphosphate.

Genes annotated directly (4):
- DDB_G0283015 (hypothetical protein): enables, IBA
- acgA (adenylate cyclase): enables, IMP PMID:14718564; IDA (part of spore germination) PMID:8798577; IEA; IBA
- acrA (adenylate cyclase): enables, IDA PMID:10556070; IDA PMID:20966074; IEA; IBA
- acaA (adenylate cyclase): enables, IDA PMID:10556070; IMP PMID:1348970; IDA PMID:15507682; IDA PMID:18180289; 3 more

Identifier: GO:0004016
Synonyms: adenylyl cyclase activity
Parent terms: is a cyclase activity; is a phosphorus-oxygen lyase activity
